resistance to leptomycin B
Schizosaccharomyces pombe, PomBase single-locus phenotype annotations

An increased chemical resistance phenotype observed in the vegetative growth phase of the life cycle in which cells grow in the presence of a higher concentration of leptomycin B than normal.

Identifier: FYPO:0000765
Synonyms: resistance to leptomycin B during vegetative growth; resistant to leptomycin B
Parent terms: is a increased resistance to chemical during vegetative growth

Genes whose perturbation gives this phenotype (2):
- crm1 (karyopherin/importin beta family nuclear export signal receptor Crm1): crm1-N1 (amino_acid_mutation, cell growth assay) PMID:10430904; crm1-119 (unknown, cell growth assay) PMID:8119981; crm1-K1 (amino_acid_mutation, Not assayed or wild type, cell growth assay) PMID:11318103; 6 more
- pmd1 (leptomycin transmembrane transporter Pmd1): pmd1+ (wild_type, Overexpression, cell growth assay) PMID:8104396; pmd1+ (wild_type, Overexpression, cell growth assay) PMID:8119981
